Relations of Homo sapiens TTC33 in curated interaction databases, through Pathway Commons

TTC33 interacts with ANKRD18A (IntAct/BioGRID) [PMID 28514442]; APOE (IntAct) [PMID 32814053]; BMERB1 (IntAct/BioGRID) [PMID 28514442]; CCDC83 (IntAct/BioGRID) [PMID 28514442]; CCDC97 (IntAct/BioGRID) [PMID 28514442, 33961781]; CDC73 (BioGRID) [PMID 24981860]; COL26A1 (IntAct) [PMID 32814053]; DNAJB6 (IntAct) [PMID 32814053]; DNALI1 (IntAct) [PMID 32814053]; E2F1 (BIND) [PMID 12808131]; E2F8 (IntAct/BioGRID) [PMID 26186194, 28514442]; ELAVL1 (BioGRID) [PMID 19322201]; ELAVL4 (IntAct) [PMID 32814053]; FMR1 (IntAct) [PMID 31413325]; HNRNPU (IntAct/BioGRID) [PMID 30021884]; KDM1A (IntAct/BioGRID) [PMID 23455924]; KLF11 (IntAct) [PMID 32814053]; KRT8 (IntAct/BioGRID) [PMID 30021884]; LITAF (IntAct/BioGRID) [PMID 28514442]; MAX (BIND) [PMID 12808131]; MITD1 (IntAct/BioGRID) [PMID 32296183]; MYC (BIND) [PMID 12808131]; NDRG1 (IntAct) [PMID 32814053]; NEK4 (IntAct/BioGRID) [PMID 25798074]; NUP58 (IntAct) [PMID 32814053].
TTC33 interacts with ORMDL1 (IntAct/BioGRID) [PMID 28514442]; PAF1 (BioGRID) [PMID 24981860]; PFDN4 (BioGRID) [PMID 24981860]; PFDN5 (BioGRID) [PMID 24981860]; PFDN6 (BioGRID) [PMID 24981860]; PHF5A (IntAct/BioGRID) [PMID 24981860, 33961781]; PLPPR1 (BioGRID) [PMID 26186194]; PPP2CA (IntAct/BioGRID) [PMID 27880917]; PPP2CB (IntAct/BioGRID) [PMID 27880917]; PPP2R2D (IntAct/BioGRID) [PMID 28330616]; PSMB1 (IntAct/BioGRID) [PMID 32296183]; RBM11 (BioGRID) [PMID 26186194]; RBM39 (BioGRID) [PMID 35271311]; SF3A1 (BioGRID) [PMID 35271311]; SF3A2 (BioGRID) [PMID 35271311]; SF3A3 (BioGRID) [PMID 35271311]; SF3B1 (BioGRID) [PMID 24981860, 35271311]; SF3B2 (BioGRID) [PMID 24981860, 35271311]; SF3B3 (BioGRID) [PMID 35271311]; SF3B4 (BioGRID) [PMID 35271311]; SF3B5 (BioGRID) [PMID 24981860, 35271311]; SF3B6 (BioGRID) [PMID 24981860, 35271311]; SKIC2 (BioGRID) [PMID 24981860]; SKIC3 (BioGRID) [PMID 24981860]; SKIC8 (IntAct/BioGRID) [PMID 24981860, 33961781].
TTC33 interacts with SLC4A1AP (BioGRID) [PMID 24981860]; SMYD1 (IntAct/BioGRID) [PMID 23455924]; SNRPB (BioGRID) [PMID 35271311]; SNRPB2 (BioGRID) [PMID 35271311]; SNRPD2 (BioGRID) [PMID 35271311]; SNRPF (BioGRID) [PMID 35271311]; TCL1A (IntAct/BioGRID) [PMID 25416956, 31515488, 32296183]; TXLNA (IntAct/BioGRID) [PMID 32296183]; VBP1 (BioGRID) [PMID 24981860]; ZRSR2 (IntAct/BioGRID) [PMID 26186194, 28514442, 33961781].